host programmed cell death induced by symbiont
Homo sapiens, Harmonizome dataset GO Biological Process Annotations

Cell death in a host resulting from activation of host endogenous cellular processes after direct or indirect interaction with a symbiont (defined as the smaller of two, or more, organisms engaged in symbiosis, a close interaction encompassing mutualism through parasitism). An example of direct interaction is contact with penetrating hyphae of a fungus; an example of indirect interaction is encountering symbiont-secreted molecules. (Gene Ontology, GO_0034050)

Link: http://amigo.geneontology.org/amigo/term/GO:0034050
Set type: biological process
Association: gene-biological process associations from curated gene annotations
Measurement: association by literature curation

Genes (1):
- JAK2 (Janus kinase 2)
